Organism: Homo sapiens
Source: miEAA, TransmiR Transcription factors precursor

microRNAs (319):
hsa-mir-7150, hsa-mir-4672, hsa-mir-6797, hsa-mir-6132, hsa-mir-6742, hsa-mir-4657, hsa-mir-3609, hsa-mir-4442, hsa-mir-5692c-2, hsa-mir-3128, hsa-mir-5188, hsa-mir-548ar, hsa-mir-6793, hsa-mir-12114, hsa-mir-6874, hsa-mir-3193, hsa-mir-6819, hsa-mir-5690, hsa-mir-6125, hsa-mir-3908, hsa-mir-7112, hsa-mir-4517, hsa-mir-6889, hsa-mir-3138, hsa-mir-3648-2,
hsa-mir-6838, hsa-mir-5194, hsa-mir-4771-2, hsa-mir-6850, hsa-mir-6862-2, hsa-mir-4748, hsa-mir-4498, hsa-mir-106b, hsa-mir-6767, hsa-mir-4658, hsa-mir-5090, hsa-mir-3150a, hsa-mir-548d-1, hsa-mir-6515, hsa-mir-939, hsa-mir-96, hsa-mir-3115, hsa-mir-6821, hsa-mir-4762, hsa-mir-6842, hsa-mir-3619, hsa-mir-4449, hsa-mir-6070, hsa-mir-1226, hsa-mir-3180-2,
hsa-mir-7-1, hsa-mir-6775, hsa-mir-619, hsa-mir-3661, hsa-mir-6864, hsa-mir-3655, hsa-mir-12127, hsa-mir-7110, hsa-mir-4723, hsa-mir-1288, hsa-mir-4422, hsa-mir-3173, hsa-mir-4470, hsa-mir-3652, hsa-mir-8075, hsa-mir-4688, hsa-mir-3610, hsa-mir-33a, hsa-mir-10399, hsa-mir-1225, hsa-mir-4434, hsa-mir-6808, hsa-mir-3176, hsa-mir-5092, hsa-mir-6893,
hsa-mir-601, hsa-mir-6090, hsa-mir-1233-1, hsa-mir-6865, hsa-mir-6513, hsa-mir-4753, hsa-mir-4700, hsa-mir-6892, hsa-mir-6509, hsa-mir-744, hsa-mir-3188, hsa-mir-1291, hsa-mir-3153, hsa-mir-21, hsa-mir-765, hsa-mir-196b, hsa-mir-183, hsa-mir-149, hsa-mir-6764, hsa-mir-4777, hsa-mir-6807, hsa-mir-4804, hsa-mir-4651, hsa-mir-6847, hsa-mir-10400,
hsa-mir-6505, hsa-mir-5699, hsa-mir-554, hsa-mir-1910, hsa-mir-2278, hsa-mir-6869, hsa-mir-6758, hsa-mir-181c, hsa-mir-4466, hsa-mir-6871, hsa-mir-6751, hsa-mir-4653, hsa-mir-1182, hsa-mir-5009, hsa-mir-3133, hsa-mir-6516, hsa-mir-6825, hsa-mir-181d, hsa-mir-598, hsa-mir-6770-1, hsa-mir-3678, hsa-let-7g, hsa-mir-6849, hsa-mir-12121, hsa-mir-4674,
hsa-mir-6853, hsa-mir-6839, hsa-mir-6782, hsa-mir-3613, hsa-mir-3164, hsa-mir-5696, hsa-mir-941-5, hsa-mir-6875, hsa-mir-3684, hsa-mir-4480, hsa-let-7b, hsa-mir-558, hsa-mir-27b, hsa-mir-4722, hsa-mir-7108, hsa-mir-15b, hsa-mir-548aq, hsa-mir-4292, hsa-mir-6747, hsa-mir-16-1, hsa-mir-6861, hsa-mir-12136, hsa-mir-6770-3, hsa-mir-6832, hsa-mir-4326,
hsa-mir-638, hsa-mir-7111, hsa-mir-4660, hsa-mir-7114, hsa-mir-3615, hsa-mir-4796, hsa-mir-32, hsa-mir-612, hsa-mir-6750, hsa-mir-5094, hsa-mir-6852, hsa-mir-1843, hsa-mir-6848, hsa-mir-1825, hsa-mir-3611, hsa-mir-4444-1, hsa-mir-6880, hsa-mir-378j, hsa-mir-6727, hsa-mir-9898, hsa-mir-22, hsa-mir-4523, hsa-mir-641, hsa-mir-4515, hsa-mir-3180-4,
hsa-mir-718, hsa-mir-1248, hsa-mir-24-1, hsa-mir-1289-1, hsa-mir-25, hsa-mir-548s, hsa-mir-12130, hsa-mir-10393, hsa-mir-6783, hsa-mir-1302-9, hsa-mir-6769a, hsa-mir-6732, hsa-mir-93, hsa-mir-941-1, hsa-mir-16-2, hsa-mir-6741, hsa-mir-4782, hsa-mir-4676, hsa-mir-6845, hsa-mir-671, hsa-mir-6870, hsa-mir-640, hsa-mir-1304, hsa-mir-5582, hsa-mir-6895,
hsa-mir-1256, hsa-mir-5004, hsa-mir-3195, hsa-mir-4769, hsa-mir-590, hsa-mir-1302-2, hsa-mir-3677, hsa-mir-6805, hsa-mir-3620, hsa-mir-2909, hsa-mir-6780b, hsa-mir-499a, hsa-mir-6787, hsa-mir-1229, hsa-mir-4499, hsa-mir-1296, hsa-mir-6749, hsa-mir-151a, hsa-mir-637, hsa-mir-4296, hsa-mir-6738, hsa-mir-1292, hsa-mir-5047, hsa-mir-6816, hsa-mir-3155a,
hsa-mir-4467, hsa-mir-6894, hsa-mir-6836, hsa-mir-6512, hsa-mir-593, hsa-mir-937, hsa-mir-126, hsa-mir-3064, hsa-mir-568, hsa-mir-548e, hsa-mir-1234, hsa-mir-4761, hsa-mir-3180-5, hsa-mir-4775, hsa-mir-1302-11, hsa-mir-6859-3, hsa-mir-4664, hsa-mir-586, hsa-mir-6835, hsa-mir-576, hsa-mir-6511b-1, hsa-mir-4479, hsa-mir-6081, hsa-mir-636, hsa-mir-31,
hsa-mir-4701, hsa-mir-6786, hsa-mir-6855, hsa-mir-10397, hsa-mir-4503, hsa-mir-15a, hsa-mir-941-2, hsa-mir-6763, hsa-mir-3605, hsa-mir-548au, hsa-mir-6733, hsa-let-7a-3, hsa-let-7i, hsa-mir-4485, hsa-mir-6844, hsa-mir-6877, hsa-mir-607, hsa-mir-6511a-1, hsa-mir-643, hsa-mir-1538, hsa-mir-6075, hsa-mir-4740, hsa-mir-4659a, hsa-mir-644a, hsa-mir-4728,
hsa-mir-941-3, hsa-mir-5587, hsa-mir-548o-2, hsa-mir-3658, hsa-mir-4673, hsa-mir-6846, hsa-mir-583, hsa-mir-455, hsa-mir-6728, hsa-mir-616, hsa-mir-8055, hsa-mir-6854, hsa-mir-4669, hsa-mir-6859-1, hsa-mir-550a-1, hsa-mir-941-4, hsa-mir-3180-3, hsa-mir-6514, hsa-mir-7976, hsa-mir-103a-2, hsa-mir-3657, hsa-mir-613, hsa-mir-339, hsa-mir-8072, hsa-mir-1276,
hsa-mir-23b, hsa-mir-1281, hsa-mir-6766, hsa-mir-4763, hsa-mir-10396a, hsa-mir-6776, hsa-mir-3180-1, hsa-mir-1302-10, hsa-mir-621, hsa-mir-7706, hsa-mir-1244-1, hsa-mir-8063, hsa-mir-4797, hsa-mir-3939, hsa-mir-940, hsa-mir-1302-3, hsa-mir-6772, hsa-mir-4469, hsa-mir-6856

microRNA set: BRPF3
